Phenotype: increased mesothelioma incidence
Species: Rattus norvegicus
Database: Rat Genome Database, Mammalian Phenotype annotations
Description: greater than the expected number of neoplasms derived from the lining cells of the pleura and peritoneum, in a specific population in a given time period; is composed of spindle cells or fibrous tissue which may enclose glandlike spaces lined by cuboidal cells
Identifier: MP:0010309
Parent terms: is a increased classified tumor incidence

Genes whose perturbation gives this phenotype (2):
- Cdkn2b (cyclin-dependent kinase inhibitor 2B): PMID:20065947
- Cdkn2a (cyclin-dependent kinase inhibitor 2A): PMID:20065947
